Organism: Homo sapiens
Source: Enrichr library Orphanet Augmented 2021
Set type: genes associated with a disease
Resource: http://www.orphadata.org/

Genes (101):
STRN4, ABHD17A, VPS51, DVL1, FZR1, DCAF15, CAPN10, FBRSL1, GRK2, USF2, MBD3, DAPK3, TMUB1, ZNF598, POLRMT, CAPN15, UBALD1, RFNG, HDAC10, INO80E, PTOV1, AKT1, ZNF787, SPPL2B, TELO2,
FBXL19, MIB2, RABL6, BRAT1, ABHD16B, CSNK1G2, ATG4D, AXIN1, CDC34, SSBP4, CTU1, E4F1, DGKQ, BBC3, KLF16, PHRF1, PPP1R12C, MPND, SBNO2, DNM2, PNPLA2, NELFB, ZNF316, RNF126, PKN1,
TNK2, SF3A2, CLCN7, IRF2BP1, SCAF1, FKBP8, ZNF865, REXO1, PGAP6, H1-10, SBF1, SELENOO, ZFPM1, GNB2, DUS1L, ZNF777, CACTIN, UPF1, CCDC61, OGFR, SCRIB, PPP6R1, STK11, FAAP100, MED25,
UBXN6, ZFTRAF1, GLI4, LEMD2, NOP53, CIC, ZNF653, SH3GLB2, CPTP, MAP2K7, BTBD2, MTA1, AP2A1, MAP2K2, RFX1, SNRNP70, DGKZ, TBC1D10B, CTBP1, INTS1, PFKL, PPP1R37, TMEM259, ACAP3, KDM4B,
MED16

Gene set: Peutz-Jeghers syndrome ORPHA:2869
